# chondrocyte hypertrophy

Organism: Macaca mulatta
Source: Gene Ontology annotations
Aspect: biological process
Evidence codes: IEA electronic annotation; ISS sequence or structural similarity

The growth of a chondrocyte, where growth contributes to the progression of the chondrocyte over time.

Genes annotated directly (1):
- SOX9 (SRY-box transcription factor 9): involved in, IEA; ISS

Further genes annotated to more specific terms (1):
- RARG (retinoic acid receptor gamma)

Identifier: GO:0003415
Parent terms: is a developmental cell growth; part of chondrocyte development
Child terms with annotated genes: growth plate cartilage chondrocyte growth (2)
